Organism: Pseudomonas aeruginosa PAO1
Source: Gene Ontology annotations
Aspect: biological process
Evidence codes: IEA electronic annotation

Genes annotated directly (1):
- mtlY: involved in, IEA

GO term: xylulose metabolic process
The chemical reactions and pathways involving xylulose, the ketopentose threo-2-pentulose.
Identifier: GO:0005997
Synonyms: xylulose metabolism
Parent terms: is a pentose metabolic process
Child terms with annotated genes: xylulose catabolic process (1)
